Organism: Homo sapiens
Source: MSigDB 2026.2.Hs, GO biological process

Members (11):
WNT7B, HES1, RBPJ, CASP8, HEY1, HEY2, FGFR2, TMED2, BMP7, BMP5, GGNBP2

Gene set: GOBP_LABYRINTHINE_LAYER_DEVELOPMENT
labyrinthine layer development
Exact source: GO:0060711
